response to fungus
Canis lupus familiaris, Gene Ontology annotations

Any process that results in a change in state or activity of a cell or an organism (in terms of movement, secretion, enzyme production, gene expression, etc.) as a result of a stimulus from a fungus.

Identifier: GO:0009620
Synonyms: response to fungi
Parent terms: is a response to other organism
Child terms with annotated genes: response to yeast (1); response to molecule of fungal origin (2); defense response to fungus (15)
Aspect: biological process
Evidence codes: IEA electronic annotation

Genes annotated directly (1):
- MYO1F (myosin IF): involved in, IEA

Further genes annotated to more specific terms (16):
PLCG2, GPR15LG, JAGN1, RARRES2, IL36RN, SYK, CLEC7A, DEFB114, CARD9, DEFB136, NLRP10, BCL10, LTF, CX3CR1, DEFB119, MPO
